# charged-tRNA amino acid modification

Organism: Arabidopsis thaliana
Source: Gene Ontology annotations
Aspect: biological process
Evidence codes: IEA electronic annotation

The covalent alteration of an amino acid charged on a tRNA before it is incorporated into a protein, as in N-formylmethionine, selenocysteine or pyrrolysine.

Genes annotated directly (1):
- AT2G40570 (initiator tRNA phosphoribosyl transferase family protein): involved in, IEA

Further genes annotated to more specific terms (1):
pde194

Identifier: GO:0019988
Synonyms: charged tRNA amino acid modification; charged tRNA modification; pre-translational amino acid modification; pre-translational protein modification; pretranslation protein modification; pretranslational amino acid modification
Parent terms: is a tRNA modification
Child terms with annotated genes: conversion of methionyl-tRNA to N-formyl-methionyl-tRNA (1)
